Organism: Homo sapiens
Source: Enrichr library DisGeNET
Set type: genes associated with a disease
Resource: https://www.disgenet.org

Genes (30):
- CDH2 (cadherin 2)
- PTEN (phosphatase and tensin homolog)
- NKX2-1 (NK2 homeobox 1)
- TTF1 (transcription termination factor 1)
- ASAP1 (ArfGAP with SH3 domain, ankyrin repeat and PH domain 1)
- ASAP2 (ArfGAP with SH3 domain, ankyrin repeat and PH domain 2)
- TUSC2 (tumor suppressor 2, mitochondrial calcium regulator)
- ACP3 (acid phosphatase 3)
- PDAP1 (PDGFA associated protein 1)
- KRAS (KRas proto-oncogene, GTPase)
- CYP1A1 (cytochrome P450 family 1 subfamily A member 1)
- CAV1 (caveolin 1)
- SEC14L2 (SEC14 like lipid binding 2)
- DKK3 (dickkopf Wnt signaling pathway inhibitor 3)
- CDKN2A (cyclin dependent kinase inhibitor 2A)
- MRPS30 (mitochondrial ribosomal protein S30)
- SAMD14 (sterile alpha motif domain containing 14)
- TP53 (tumor protein p53)
- DPYD (dihydropyrimidine dehydrogenase)
- SFRP2 (secreted frizzled related protein 2)
- PAPOLA (poly(A) polymerase alpha)
- SFN (stratifin)
- STS (steroid sulfatase)
- MTPAP (mitochondrial poly(A) polymerase)
- KRT7 (keratin 7)
- PBX1 (PBX homeobox 1)
- REG3A (regenerating family member 3 alpha)
- EGFR (epidermal growth factor receptor)
- PRMT5 (protein arginine methyltransferase 5)
- PYCARD (PYD and CARD domain containing)

Gene list: Adenocarcinoma in Situ
